sulfiredoxin activity
Canis lupus familiaris, Gene Ontology annotations

Catalysis of the reaction: peroxiredoxin-(S-hydroxy-S-oxocysteine) + ATP + 2 R-SH = peroxiredoxin-(S-hydroxycysteine) + ADP + phosphate + R-S-S-R.

Identifier: GO:0032542
Synonyms: peroxiredoxin-(S-hydroxy-S-oxocysteine) reductase activity; sulphiredoxin activity
Parent terms: is a antioxidant activity; is a oxidoreductase activity, acting on a sulfur group of donors
Aspect: molecular function
Evidence codes: IBA biological aspect of ancestor; IEA electronic annotation

Genes annotated directly (2):
- SESN2 (sestrin 2): enables, IEA
- SRXN1 (sulfiredoxin 1): enables, IEA; IBA
